# protein dephosphorylation (GO:0006470)

Organism: Danio rerio
Source: FishEnrichr library GO Biological Process 2018
Set type: genes annotated to a Gene Ontology biological process

Genes (49):
- ctdp1 (CTD phosphatase 1)
- cttnbp2nla (CTTNBP2 N-terminal like a)
- cttnbp2nlb (CTTNBP2 N-terminal like b)
- dusp12 (dual specificity phosphatase 12)
- dusp14 (dual specificity phosphatase 14)
- dusp16 (dual specificity phosphatase 16)
- dusp28 (dual specificity phosphatase 28)
- dusp29 (dual specificity phosphatase 29)
- dusp6 (dual specificity phosphatase 6)
- dusp7 (dual specificity phosphatase 7)
- dusp8a (dual specificity phosphatase 8a)
- dusp8b (dual specificity phosphatase 8b)
- eya1 (EYA transcriptional coactivator and phosphatase 1)
- eya2 (EYA transcriptional coactivator and phosphatase 2)
- eya3 (EYA transcriptional coactivator and phosphatase 3)
- eya4 (EYA transcriptional coactivator and phosphatase 4)
- lhpp (phospholysine phosphohistidine inorganic pyrophosphate phosphatase)
- pdxp (pyridoxal (pyridoxine, vitamin B6) phosphatase)
- pgp (phosphoglycolate phosphatase)
- phlpp1 (PH domain and leucine rich repeat protein phosphatase 1)
- phpt1 (phosphohistidine phosphatase 1)
- ppm1f (protein phosphatase, Mg2+/Mn2+ dependent, 1F)
- ppp2r2aa (protein phosphatase 2, regulatory subunit B, alpha a)
- ppp2r2ab (protein phosphatase 2, regulatory subunit B, alpha b)
- ppp2r2ba (protein phosphatase 2, regulatory subunit B, beta a)
- ppp2r2bb (protein phosphatase 2, regulatory subunit B, beta b)
- ppp2r2ca (protein phosphatase 2, regulatory subunit B, gamma a)
- ppp2r2cb (protein phosphatase 2, regulatory subunit B, gamma b)
- ppp2r2d (protein phosphatase 2, regulatory subunit B, delta)
- ppp2r3a (protein phosphatase 2, regulatory subunit B'', alpha)
- ppp2r3b (protein phosphatase 2, regulatory subunit B'', beta)
- ppp2r5a (protein phosphatase 2, regulatory subunit B', alpha isoform)
- ppp2r5b (protein phosphatase 2, regulatory subunit B', beta)
- ppp2r5ca (protein phosphatase 2, regulatory subunit B', gamma a)
- ppp2r5cb (protein phosphatase 2, regulatory subunit B', gamma b)
- ppp2r5d (protein phosphatase 2, regulatory subunit B', delta)
- ppp2r5ea (protein phosphatase 2, regulatory subunit B', epsilon isoform a)
- ppp2r5eb (protein phosphatase 2, regulatory subunit B', epsilon isoform b)
- ppp4r2a (protein phosphatase 4, regulatory subunit 2a)
- ppp4r2b (protein phosphatase 4, regulatory subunit 2b)
- rpap2 (RNA polymerase II associated protein 2)
- shoc2 (SHOC2 leucine rich repeat scaffold protein)
- si:ch1073-184j22
- si:ch211-195b15
- si:dkey-1h4
- si:dkey-51e6
- ssu72 (SSU72 homolog, RNA polymerase II CTD phosphatase)
- ublcp1 (ubiquitin-like domain containing CTD phosphatase 1)
- zgc:153044 (zgc:153044)
